Yet another novel kinase 2 (STK32B)
Therapeutic Target Database, literature-reported target

Gene: STK32B
Synonyms: YANK2; Serine/threonine-protein kinase 32B
EC number: EC 2.7.11.1
Function: Catalyzes the conversion of L-seryl-protein into O-phospho-L-seryl-protein.

Drugs by highest clinical status
Investigative: PMID24793884C74 (inhibitor)
